Set: abnormal vitelline vasculature morphology
Species: Mus musculus (genes given as human orthologs)
Database: Harmonizome dataset MPO Gene-Phenotype Associations
Description: any structural anomaly of the vascular network that supplies the yolk sac (Mammalian Phenotype Ontology, MP_0003229)
Link: http://www.informatics.jax.org/searches/Phat.cgi?id=MP:0003229
Set type: phenotype
Association: gene-phenotype associations from phenotyping studies of knockout mice
Measurement: association by various assays depending on phenotype

Genes (167):
ABI1, ACVRL1, ADAM10, ADM, AIP, ALDH1A2, AMOT, ANGPT1, ANGPTL6, APH1A, ARAP3, ARNT, ATP7A, BMPR2, BRAF, CAPNS1, CASP8, CCM2, CCNF, CDH2, CDH5, CHM, CRB2, CREBBP, CRIPTO,
CSK, CTBP2, CUBN, DICER1, DLC1, DLL4, DOT1L, EFNB2, ELP1, ENG, ENPP2, EP300, EPAS1, EPHB4, ERF, ETS2, ETV2, ETV6, F2, F2R, F3, FBXW7, FGFRL1, FHOD3, FLT1,
FLT4, FN1, FOSL1, FOXF1, FOXO1, FURIN, FZD5, GATA1, GATA2, GATAD2A, GLMN, GNA13, GTF2IRD1, HAND1, HAS2, HIF1A, HIRA, HSD17B12, HSD17B7, HUS1, IHH, ILK, ITGA5, ITGAV, ITGB8,
JAG1, KAT2A, KAT7, KDM8, KDR, KLF6, LEFTY2, LEMD3, MAP3K3, MAP3K7, MAPK14, MAPK7, MECOM, MEF2C, MIB1, MLST8, MPI, MRTFB, MYCN, MYH9, MYL7, MYOCD, NCOA6, NCSTN, NKX2-5,
NOTCH1, NPM1, NRP1, NSDHL, NUMB, OSR1, OVOL2, PAK4, PALB2, PAM, PARVA, PAXIP1, PDGFRA, PIK3CA, PLPP3, POFUT1, POGLUT1, PPP3R1, PRDM6, PROS1, PTK2, PTPN11, PTPN12, PTPRB, PTPRJ,
QKI, RAF1, RAMP2, RAPGEF2, RASIP1, RBPJ, RECK, REV3L, RNF7, RPL38, RUNX1, SENP1, SETD2, SHC1, SLC20A1, SLC34A2, SLC8A1, SMAD5, SMO, SOX7, SPTBN1, STK11, TAL1, TBX20, TBX3,
TEK, TGFB1, TGFBR1, TGFBR2, TMEM100, TTN, UBP1, UBR4, UBR5, VEGFA, WASF2, WNK1, YAP1, ZFP36L1, ZFPM1, ZMIZ1, ZNF148
